GO0006289 nucleotide excision repair
Mus musculus, miEAA, miRWalk GO mature

microRNAs (4):
mmu-miR-124-3p mmu-miR-17-5p mmu-miR-223-3p mmu-miR-30e-5p
